Organism: Candidozyma auris
Source: Gene Ontology annotations
Aspect: biological process
Evidence codes: IEA electronic annotation

Genes annotated directly: acts upstream of or within, IEA (7):
B9J08_005048 B9J08_004752 CJI97_001931 CJI97_002496 B9J08_000819 B9J08_000404 B9J08_005524

Further genes annotated to more specific terms (8):
CJI97_001477 B9J08_004504 B9J08_001992 B9J08_000332 B9J08_003048 B9J08_004054 B9J08_004386 B9J08_003956

GO term: mRNA export from nucleus
The directed movement of mRNA from the nucleus to the cytoplasm.
Identifier: GO:0006406
Synonyms: mRNA export from cell nucleus; mRNA export out of nucleus; mRNA transport from nucleus to cytoplasm; mRNA-nucleus export
Parent terms: is a RNA export from nucleus; is a mRNA transport; part of gene expression
Child terms with annotated genes: poly(A)+ mRNA export from nucleus (8)
